hsa-miR-569
Homo sapiens, Harmonizome dataset TargetScan Predicted Conserved microRNA Targets

microRNA 569. microRNAs (miRNAs) are short (20-24 nt) non-coding RNAs that are involved in post-transcriptional regulation of gene expression in multicellular organisms by affecting both the stability and translation of mRNAs. miRNAs are transcribed by RNA polymerase II as part of capped and polyadenylated primary transcripts (pri-miRNAs) that can be either protein-coding or non-coding. The primary transcript is cleaved by the Drosha ribonuclease III enzyme to produce an approximately 70-nt stem-loop precursor miRNA (pre-miRNA), which is further cleaved by the cytoplasmic Dicer ribonuclease to generate the mature miRNA and antisense miRNA star (miRNA*) products. The mature miRNA is incorporated into a RNA-induced silencing complex (RISC), which recognizes target mRNAs through imperfect base pairing with the miRNA and most commonly results in translational inhibition or destabilization of the target mRNA. The RefSeq represents the predicted microRNA stem-loop. [provided by RefSeq, Sep 2009] (NCBI Entrez Gene Database, 693154)

Link: http://www.targetscan.org/cgi-bin/targetscan/vert_70/targetscan.cgi?mirg=hsa-miR-569
Set type: microRNA
Association: target gene-microRNA associations predicted using conserved miRNA seed sequences
Measurement: association by computational motif search

Genes (327):
NR4A3, ELAVL4, CDK2AP1, LMNB1, MAP4, PACC1, E2F5, VTI1A, CDV3, ABTB2, DCP1A, PTPRZ1, ENPP6, SMARCA5, MSMO1, ARMC10, CFAP58, ARHGAP42, ZFAND6, SYVN1, C1orf52, GPR65, TLE4, BBS9, FUBP1,
SMG1, MOSPD1, TOMM70, MFSD6, ABCC9, KIAA1549, PIK3C2G, LYVE1, TSTD3P, PPP2CA, FOS, SLC25A33, MAP4K4, RAPGEF5, SPRED2, SLC39A10, ZNF407, XPO5, DEUP1, STYX, RAB8B, YTHDF3, LMO4, DSTYK, SPAG1,
CRLS1, SLC16A2, NPC2, PHOX2B, SEPHS1, CKAP5, FOXL1, BACH1, CASP14, PIGK, PHC3, DIPK1A, PCDH17, LRRTM3, MARCHF1, SLC6A4, ZSWIM6, ZBTB38, SPARC, HDX, SOX5, PAK2, MEX3C, GCNT2, PDSS2,
ADCY7, ZNRF3, ESCO2, CNOT6L, FBXO21, METTL8, UBR7, SFRP2, RIC8B, CSNK1G2, PANK1, PHF2, C8orf44-SGK3, TSHZ3, SGK3, SLITRK4, SLC41A1, EGLN1, NEDD1, LRRC8B, NPAS3, EIF5, MEF2A, XPO1, DNAJC13,
ATG7, BTBD9, TP53INP1, KSR1, STAG3L4, ASB11, RBM4, ZFP36, AFF2, CCND1, NPAS2, UQCR10, RB1CC1, TMEM167A, NIPA1, BDNF, CS, SZRD1, ATXN2L, RELA, TBC1D15, MOB4, HSPE1-MOB4, TCF7L2, CTNNBIP1,
CLIP3, SOS1, NFASC, TASOR, NUP153, ANKRD13C, GCLC, SMARCA4, KCNQ5, CLCF1, AARS2, SALL1, ILRUN, TGFBR1, SNX13, SMARCAD1, CLASP2, TRPM7, SNX27, YWHAE, NABP1, STX16, CRKL, AGPAT3, UNC13A,
PTPDC1, ATP8B1, SFXN2, SOX9, CALM1, SHC3, RUNX1T1, ZCCHC2, MTSS2, SGTB, SPRYD7, TRPC4AP, CASKIN2, LOXHD1, BRWD3, DCLK1, NIPA2, P3H2, VPS35, TXNDC17, MAFB, SRSF7, DPH6, CSNK1A1, SKP1,
ZNF703, LRP8, UBIAD1, B3GNT1, DHX40, ESYT2, GLYR1, SYDE2, CLDN10, STXBP5L, VEGFA, ARHGAP35, JMY, GLG1, PTPN12, MAFG, MATN1, SLC22A23, GPATCH8, SMIM21, PRKD1, BTRC, EBF3, NAA50, TLK1,
CLYBL, KATNAL1, SUSD5, ZFP42, SOCS1, RAPH1, SERTAD2, PRRC2C, LINC03042, NPR3, HIF1A, PATJ, SRGAP1, CHRNE, RETREG3, CYTH2, PBX1, DMWD, SEMA6A, NOVA1, TRIQK, LSAMP, SRCIN1, ACOX1, PLEKHG7,
CHL1, SPOCK1, ANOS1, ACVR2B, B3GLCT, NRARP, NFYB, APC, PTPRC, PPP1R3F, DCUN1D3, PTEN, OSBPL3, BACE1, SEMA3B, CHURC1-FNTB, IQSEC1, FNTB, CALCR, TMEM37, PEA15, KRR1, SLC7A1, HAPLN2, ABL2,
MAPRE1, RAI14, ETS1, IFT70A, BRD3, STON1, KDM6A, PLEKHM3, TAFA5, LEPROTL1, MTG2, ELAVL2, FAM193A, UBE2W, MYO10, PHLPP2, EOGT, GRIA4, AGFG1, RPP14, GPR180, CALML4, LRRC59, CLIP2, AP3S2,
PTPRO, ARPIN-AP3S2, KPNA1, MEF2C, ERMN, KRAS, PLCL1, POU2F1, FGD4, PHF20, ZDHHC23, TNRC6B, C11orf58, ANKRD33B, NFIB, RAB14, CREBBP, MTDH, GNAI3, PPP1CB, CLCN5, SBSPON, RAPGEF1, ITGAV, TAOK1,
KCNN3, LONRF2, TFCP2L1, ATP2A2, JCAD, CREB1, PTPRJ, ZEB2, ENAH, GNG4, MMP16, MIDN, PHACTR2, ENTPD7, INO80D, OPCML, SCAMP1, MACC1, FUT9, NFIA, CCDC50, KLF3, SSPN, CTDSPL2, ST8SIA2,
RGS5, SAMD4A
